Gene list: Nobox (mouse)
Species: Mus musculus
Database: Enrichr library TRANSFAC and JASPAR PWMs
Set type: genes with a predicted binding motif of a transcription factor near the promoter
Resource: http://jaspar.genereg.net/html/DOWNLOAD/

Genes (201):
1110059E24Rik, 2310002L09Rik, 2810002D19Rik, 2810403D21Rik, 4930488L21Rik, 4930526I15Rik, 4933409G03Rik, A530053G22Rik, ABPA, Acot12, Acp5, Acsl4, Acvr1b, Adig, Adrm1, Akt2, Alyref, Amph, Anks1b, Arhgef7, Arih1, Armc8, Asb4, Asic4, Aspm,
Atp6v0a2, B3galt2, Bet1, Bglap, Brd8dc, Camkmt, Canx, Capns2, Cars1, Ccdc32, Ccl28, Cd68, Cep57, Cldn34b2, Clec1a, Cnot1, Cop1, Ctnna2, Ctps2, Cyp2b9, Cypt2, Dcaf17, Ddx39a, Dennd4a, Dop1b,
Ech1, Eif3b, Evi2b, Fkbp9, Flnb, Fmnl1, Frmd6, Gabrg1, Gabrq, Galnt13, Galnt4, Gast, Gfra4, Ghr, Gm14725, Gm5124, Gm5797, Gm6812, Gm9758, Gpm6a, H1f5, Hmgn1, Hpcal4, Htr5b, Htt,
Ifi44l, Izumo3, Kcnab2, Kcnj11, Kcnn2, Klf14, Krt9, Lim2, Lmo2, LOC100504323, Lyrm4, Macrod2, Megf9, Meig1, Mfsd1, Mif-ps6, Mir186, Mirlet7g, Msl3, Myh13, Nap1l5, Negr1, Nlrp6, Nmnat1, Nptx2,
Nuak1, Or10j27, Or10j3, Or13a21, Or2d2b, Or2m12, Or4c102, Or4c115, Or4c31, Or4f4b, Or4g16, Or4k44, Or52n4, Or56b35, Or5ak24, Or5an9, Or5c1, Or5o1, Or6c69b, Or7g28, Or7g32, Or8b53, Or8g2, Or8k30, Or9m1,
Or9s13, Osgin2, Oxct2a, Oxct2b, Pam16, Pank2, Pbk, Pcdha11, Pcdhb10, Pcdhga1, Pdgfra, Pdgfrb, Pex5, Phyhipl, Pomt1, Ppp1r15b, Prcp, Prorp, Prss35, Psmc3ip, Pttg1ip, Rbl2, Rbm48, Reep2, Rmi1,
Rn4.5s, Rnf150, Robo3, S100a6, S100a8, Sap30bp, Saxo1, Scarna3a, Scn3b, Sh2d4a, Sik2, Skil, Slc16a5, Gda, Slc27a5, Snord116, Snord116l1, Snord116l2, Snord71, Sprr1b, Sprr2h, Spsb2, Mucl2, Srd5a2, St8sia4,
Stam, Stard3nl, Stox2, Svep1, Svs4, Taar4, Tbc1d2b, Tent2, Tfpi, Tinag, Tmem144, Ube2i, Ugt2a3, Vamp7, Vmn1r36, Vta1, Vti1a, Wasl, Zcchc12, Zfp105, Zfp354b, Zfp389, Zfp658, Zfp738, Zfp938,
Zfy2
